# branchial arch (part 2 of 2)

Organism: Mus musculus
Source: Alliance of Genome Resources curated wild-type expression
Aspect: anatomical structure
Further genes annotated only to more specific terms: 692

Genes expressed here, continued:
- Amer1: (TS15, RNA in situ) PMID:20503382
- Myf5: (TS18, RNA in situ) PMID:2045411; (TS19, RNA in situ) PMID:2045411; 3 more
- Dach2: (TS15, RNA in situ) PMID:11287190; (TS17, RNA in situ) PMID:11287190; 1 more
- Kdm8: (TS17, knock-in reporter) PMID:22402282
- Rrp1: (TS17, RNA in situ) PMID:12466854
- Crabp1: (TS13, immunohistochemistry) PMID:2170099; (TS17, RNA in situ) PMID:12533789; 9 more
- Tbx1: (TS17, RT-PCR) PMID:20549734; (TS17, RT-PCR) PMID:14614146; 12 more
- Map1lc3a: (TS19, RNA in situ) PMID:18069693
- Nxn: (TS17, RNA in situ) PMID:9119370; (TS15, RNA in situ) PMID:9119370
- Kdm4a: (TS13, RNA in situ) PMID:18973680
- Nr1h4: (TS17, RNA in situ) PMID:24146773
- Six1: (TS19, RNA in situ) PMID:24146773; (TS15, knock-in reporter) PMID:12834866; 8 more
- Hoxb1: (TS15, RNA in situ) PMID:1983472; (TS15, RNA in situ) PMID:26284287; 2 more
- Wtip: (TS15, RNA in situ) PMID:19785987; (TS19, RNA in situ) PMID:19785987; 1 more
- Bax: (TS15, RNA in situ) PMID:29775594
- Cstb: (TS15, RNA in situ) PMID:12466855; (TS17, RNA in situ) PMID:12466854
- Dmrt2: (TS19, RNA in situ) PMID:24146773
- Rarb: (TS17, RNA in situ) PMID:1966045; (TS17, RNA in situ) PMID:12941622; 1 more
- Otx2: (TS15, RNA in situ) PMID:9374391; (TS17, RNA in situ) PMID:24146773
- Kcne3 (potassium voltage-gated channel, Isk-related subfamily, gene 3): (TS15, RNA in situ) PMID:11557234; (TS17, RNA in situ) PMID:26238476
- Smad5 (SMAD family member 5): (TS14, immunohistochemistry) PMID:25428115
- Spry4: (TS17, RNA in situ) PMID:10498682; (TS15, RNA in situ) PMID:10498682
- Tbx2: (TS15, RNA in situ) PMID:7920656; (TS15, RNA in situ) PMID:24146773; 2 more
- Tspear: (TS17, RNA in situ) PMID:12466854
- Hoxb2: (TS15, RNA in situ) PMID:33505317
- Shisa2: (TS15, RNA in situ) PMID:16773659
- Il10rb: (TS17, RNA in situ) PMID:12466854
- Ccdc88a: (TS19, RNA in situ) PMID:15882442; (TS17, RNA in situ) PMID:15882442
- Ybx1: (TS19, RNA in situ) PMID:24146773; (TS17, RNA in situ) PMID:12533789; 2 more
- Rnu11: (TS15, RNA in situ) PMID:25492806; (TS17, RNA in situ) PMID:25492806
- Cyp26c1: (TS15, RNA in situ) PMID:12915310; (TS15, RT-PCR) PMID:17047027; 1 more
- Palld: (TS19, RNA in situ) PMID:18924229; (TS17, RNA in situ) PMID:18924229
- Itsn1: (TS17, RNA in situ) PMID:12466854
- Mrpl39: (TS17, RNA in situ) PMID:12466854
- Cdh1 (cadherin 1): (TS18, knock-in reporter) PMID:15673570; (TS15, immunohistochemistry) PMID:33505317; 1 more
- Has1: (TS14, immunohistochemistry) PMID:24057227
- Dab2 (disabled 2, mitogen-responsive phosphoprotein): (TS15, RNA in situ) PMID:15769480
- Fgfrl1: (TS17, RNA in situ) PMID:19383940
- Mab21l1: (TS17, RNA in situ) PMID:10349626; (TS19, RNA in situ) PMID:19482073; 1 more
- Dop1b: (TS17, RNA in situ) PMID:12466854
- Zdhhc8: (TS17, RNA in situ) PMID:14614146; (TS17, RT-PCR) PMID:14614146
- Erg (ETS transcription factor): (TS17, RNA in situ) PMID:12466854; (TS15, RNA in situ) PMID:12466855; 1 more
- Jag1 (jagged 1): (TS15, RNA in situ) PMID:9108364; (TS15, RNA in situ) PMID:16061358; 1 more
- Vasn: (TS19, RNA in situ) PMID:22426063; (TS19, knock-in reporter) PMID:22426063
- Hmga1: (TS17, RNA in situ) PMID:8957086
- Lmo2: (TS14, RNA in situ) PMID:10631184; (TS13, RNA in situ) PMID:10631184
- Adamts1: (TS15, RNA in situ) PMID:12466855
- Dapk1: (TS15, RNA in situ) PMID:16061358
- Etv5: (TS19, RNA in situ) PMID:24146773; (TS17, RNA in situ) PMID:24146773; 4 more
- Epha3: (TS17, RNA in situ) PMID:26238476; (TS15, RNA in situ) PMID:7522971
- Rxrg: (TS17, RNA in situ) PMID:12941622
- Cdk6: (TS17, RNA in situ) PMID:26238476
- Tes: (TS15, knock-in reporter) PMID:17937400
- Ext2: (TS17, RNA in situ) PMID:10878610
- Bmp4: (TS17, knock-in reporter) PMID:20336610; (TS17, RNA in situ) PMID:11165491; 6 more
- Gpx2: (TS17, RNA in situ) PMID:21323725
- Arnt2: (TS19, RNA in situ) PMID:12502753
- Col6a2: (TS17, RNA in situ) PMID:12466854
- Ext1 (exostosin glycosyltransferase 1): (TS17, RNA in situ) PMID:9703997; (TS17, RNA in situ) PMID:10878610; 1 more
- Lrig3: (TS17, RNA in situ) PMID:18848646
- Prmt1: (TS13, knock-in reporter) PMID:10848611
- Hoxa2: (TS15, RNA in situ) PMID:33505317; (TS15, RNA in situ) PMID:7903601; 2 more
- Trpm2: (TS17, RNA in situ) PMID:12466854
- Mirg: (TS19, RNA in situ) PMID:22033866
- Rarg: (TS17, RNA in situ) PMID:2161730; (TS17, RNA in situ) PMID:1966045; 3 more
- Hand1: (TS15, RNA in situ) PMID:9576835; (TS15, RNA in situ) PMID:24146773; 5 more
- Wdr4: (TS17, RNA in situ) PMID:12466854
- Tasp1: (TS17, RNA in situ) PMID:25664857
- S1pr1: (TS17, RNA in situ) PMID:18924241
- Dusp22: (TS17, RNA in situ) PMID:12138158
- Scaf4: (TS17, RNA in situ) PMID:12466854
- Prdm1: (TS17, RNA in situ) PMID:24146773; (TS19, RNA in situ) PMID:20510229; 1 more
- Gata4: (TS13, RT-PCR) PMID:18328475; (TS17, RT-PCR) PMID:18328475; 1 more
- Fbxo38: (TS17, RNA in situ) PMID:14729953
- Cyp11a1: (TS15, immunohistochemistry) PMID:14576192
- Zfp62: (TS15, RNA in situ) PMID:8808410
- Sox10: (TS15, knock-in reporter) PMID:17897962; (TS15, RNA in situ) PMID:27026076; 2 more
- Nrp2: (TS17, RNA in situ) PMID:16687132
- Tmem121: (TS15, RNA in situ) PMID:12204283
- Dcx: (TS17, RNA in situ) PMID:21162077
- Tbx5: (TS15, RT-PCR) PMID:18328475; (TS17, RT-PCR) PMID:14614146; 2 more
- Grb10: (TS17, RNA in situ) PMID:12533789
- Lingo3: (TS15, RNA in situ) PMID:18297755
- Fzd4: (TS17, RNA in situ) PMID:10559494; (TS15, RNA in situ) PMID:10559494
- Cyp26a1: (TS17, RNA in situ) PMID:17047027; (TS17, RNA in situ) PMID:19235731; 5 more
- Nuak1: (TS15, knock-in reporter) PMID:16715502; (TS15, RNA in situ) PMID:17362910
- Tcf7: (TS17, RNA in situ) PMID:24146773; (TS15, RNA in situ) PMID:19303461; 2 more
- Sulf2: (TS19, knock-in reporter) PMID:17593974; (TS17, knock-in reporter) PMID:17593974
- Prkd3: (TS15, RNA in situ) PMID:16377259; (TS17, RNA in situ) PMID:16377259
- Lingo1 (leucine rich repeat and Ig domain containing 1): (TS17, RNA in situ) PMID:18848646
- Ybx3: (TS15, RNA in situ) PMID:24146773; (TS17, RNA in situ) PMID:24146773; 1 more
- U2af1: (TS17, RNA in situ) PMID:12466854
- Dlk1: (TS17, RNA in situ) PMID:26238476; (TS14, RNA in situ) PMID:24860997
- Lin28a: (TS17, immunohistochemistry) PMID:14643679; (TS15, RNA in situ) PMID:18077221
- Mcc: (TS15, RNA in situ) PMID:22016184; (TS14, RNA in situ) PMID:22016184; 1 more
- Zbtb16: (TS17, RNA in situ) PMID:7892256; (TS15, immunohistochemistry) PMID:8541544; 1 more
- Bcr: (TS17, RT-PCR) PMID:14614146
- Gabpa: (TS17, RNA in situ) PMID:15656975; (TS17, RNA in situ) PMID:12466854; 1 more
- Maged2 (MAGE family member D2): (TS17, RNA in situ) PMID:12533789
- Col23a1: (TS17, RNA in situ) PMID:26238476; (TS17, RNA in situ) PMID:16728390
- Hmgb1: (TS15, RNA in situ) PMID:8180479; (TS17, RNA in situ) PMID:8180479
- Ret (ret proto-oncogene): (TS15, RNA in situ) PMID:8306871
- Chrd: (TS13, RT-PCR) PMID:11784076; (TS17, RNA in situ) PMID:10767089; 1 more
- Olfm1: (TS16, RNA in situ) PMID:12385760
- Evc2: (TS18, RNA in situ) PMID:12136126
- Pcnt (pericentrin (kendrin)): (TS17, RNA in situ) PMID:12466854
- Sostdc1: (TS19, RNA in situ) PMID:20510229; (TS17, knock-in reporter) PMID:23994639
- Cxadr: (TS17, RNA in situ) PMID:12466854
- Tango2: (TS17, RT-PCR) PMID:14614146
- Fzd9: (TS17, RNA in situ) PMID:10198163; (TS17, RNA in situ) PMID:10559494
- Gatd3a: (TS17, RNA in situ) PMID:12466854
- Brpf1 (bromodomain and PHD finger containing, 1): (TS16, knock-in reporter) PMID:24646517
- Ier5: (TS17, RNA in situ) PMID:26238476
- Bace2: (TS17, RNA in situ) PMID:12466854
- Irx5: (TS17, RNA in situ) PMID:10704856; (TS17, RNA in situ) PMID:24146773; 2 more
- Lrp4: (TS15, RNA in situ) PMID:16434236
- Gtf2ird1 (general transcription factor II I repeat domain-containing 1): (TS15, immunohistochemistry) PMID:12971990; (TS17, immunohistochemistry) PMID:12971990; 2 more
- Fgf10: (TS17, RNA in situ) PMID:12086465
- Glis1: (TS17, RNA in situ) PMID:12042312
- Mthfd1l: (TS17, RNA in situ) PMID:19948730
- Arid5b: (TS13, RNA in situ) PMID:11404092
- Lef1: (TS19, RNA in situ) PMID:24146773; (TS19, RNA in situ) PMID:20510229; 2 more
- Plod3: (TS15, RNA in situ) PMID:16996725; (TS13, RNA in situ) PMID:16996725
- Tfg: (TS18, RNA in situ) PMID:10092511
- Paxbp1: (TS17, RNA in situ) PMID:12466854
- Mdfi: (TS19, RNA in situ) PMID:8797820
- Fgfr2: (TS17, RNA in situ) PMID:1667382
- Utp6: (TS17, RNA in situ) PMID:24711647; (TS15, RNA in situ) PMID:24711647
- Smarce1: (TS17, RNA in situ) PMID:24146773; (TS15, RNA in situ) PMID:24146773; 1 more
- Lmod2: (TS17, knock-in reporter) PMID:26487682; (TS15, knock-in reporter) PMID:26487682; 1 more
- Kdr: (TS14, RNA in situ) PMID:8223275; (TS14, RNA in situ) PMID:10473142; 1 more
- Fat1: (TS17, RNA in situ) PMID:10741417
- Ntf3: (TS17, knock-in reporter) PMID:8982156
- Tenm3: (TS13, RNA in situ) PMID:12915301
- Med15 (mediator complex subunit 15): (TS17, RT-PCR) PMID:14614146; (TS15, RNA in situ) PMID:11414760
- Perp: (TS15, RNA in situ) PMID:15797384; (TS17, RNA in situ) PMID:15797384
- H2bc4: (TS17, RNA in situ) PMID:12466854
- Smim11: (TS17, RNA in situ) PMID:12466854
- Hoxb3 (homeobox B3): (TS17, RNA in situ) PMID:11044623
- Ptn: (TS17, RNA in situ) PMID:12124942
- Dync1i1: (TS19, RT-PCR) PMID:22914741
- Igf2bp1: (TS17, RNA in situ) PMID:15121863; (TS17, knock-in reporter) PMID:15121863
- Prelid2: (TS15, RNA in situ) PMID:19847657; (TS17, RNA in situ) PMID:19847657
- Map3k5: (TS13, RNA in situ) PMID:17602894
- Bach1: (TS19, RNA in situ) PMID:24146773; (TS15, RNA in situ) PMID:24146773; 1 more
- Cdh3: (TS17, RNA in situ) PMID:15805154; (TS19, RNA in situ) PMID:15805154
- Agpat3: (TS17, RNA in situ) PMID:12466854
- Wdr62: (TS17, RNA in situ) PMID:20729831; (TS19, RNA in situ) PMID:20729831; 1 more
- Wnt6: (TS17, RNA in situ) PMID:18351662
- Usp9x: (TS19, RNA in situ) PMID:9178254; (TS17, RNA in situ) PMID:9178254
- Sorbs3: (TS17, RNA in situ) PMID:11472845
- Cnot9: (TS17, RNA in situ) PMID:24146773; (TS15, RNA in situ) PMID:24146773; 1 more
- Cfap410: (TS17, RNA in situ) PMID:12466854
- Set: (TS17, RNA in situ) PMID:10847589
- Boc: (TS17, RNA in situ) PMID:11891987
- Cdc45: (TS15, RNA in situ) PMID:11578863; (TS17, RNA in situ) PMID:11578863; 1 more
- Dhx15: (TS17, immunohistochemistry) PMID:34654883
- Samsn1: (TS17, RNA in situ) PMID:12466854
- Bak1: (TS15, RNA in situ) PMID:29775594
- Hoxb5: (TS15, immunohistochemistry) PMID:1292750
- Sorl1: (TS15, RNA in situ) PMID:9510025
- Efna5: (TS14, RNA in situ) PMID:8903354
- Pcgf6: (TS17, RNA in situ) PMID:12167161
- Tbata: (TS17, RNA in situ) PMID:19918778
- Dlx3: (TS15, RNA in situ) PMID:24146773; (TS15, RNA in situ) PMID:11069141; 3 more
- Cdkn1c: (TS17, RNA in situ) PMID:12533789
- Dlx6os1: (TS19, RNA in situ) PMID:20510229
- Hltf: (TS17, knock-in reporter) PMID:22452792
- Runx1: (TS17, RNA in situ) PMID:12466854; (TS17, RNA in situ) PMID:24146773
- Smad3 (SMAD family member 3): (TS16, RNA in situ) PMID:11231077
- Axin2 (axin 2): (TS15, RNA in situ) PMID:11809808; (TS15, knock-in reporter) PMID:17123792; 3 more
- Elavl1: (TS17, RNA in situ) PMID:11103939
- Rab11fip4: (TS15, RNA in situ) PMID:17089410
- Map3k7cl: (TS17, RNA in situ) PMID:12466854
- Pias4: (TS19, RNA in situ) PMID:10854042
- Lpar2: (TS19, RNA in situ) PMID:18924241
- Plagl2: (TS15, RNA in situ) PMID:16193498; (TS13, RNA in situ) PMID:18973680; 1 more
- Tcf21: (TS13, RNA in situ) PMID:9733105; (TS17, RNA in situ) PMID:11287187
- Csnk1d: (TS17, RNA in situ) PMID:12533789
- Gjb2: (TS19, RNA in situ) PMID:20510229
- Dscam: (TS17, RNA in situ) PMID:9426258; (TS17, RNA in situ) PMID:12466854; 1 more
- Rian: (TS17, RNA in situ) PMID:21305344; (TS17, RNA in situ) PMID:21855964; 2 more
- Amigo2: (TS17, RNA in situ) PMID:18848646
- Tmprss3: (TS17, RNA in situ) PMID:12466854
- Get1: (TS17, RNA in situ) PMID:12466854
- Ednra: (TS19, RT-PCR) PMID:15664398
- Foxc2: (TS17, RNA in situ) PMID:24146773; (TS19, RT-PCR) PMID:15664398; 1 more
- Rbm11: (TS17, RNA in situ) PMID:12466854
- Nrg1: (TS14, RNA in situ) PMID:9342050; (TS14, RNA in situ) PMID:8302832
- Mup1: (TS19, RNA in situ) PMID:20510229
- Jag2: (TS16, RNA in situ) PMID:9716668; (TS16, RNA in situ) PMID:9338782
- Slc19a1 (solute carrier family 19 (folate transporter), member 1): (TS17, RNA in situ) PMID:12466854; (TS15, RNA in situ) PMID:12466855
- Bmp2: (TS17, RNA in situ) PMID:26238476; (TS17, RNA in situ) PMID:19393343; 3 more
- Gbx2: (TS13, RNA in situ) PMID:9247335; (TS13, RNA in situ) PMID:14651936; 9 more
- Rnu4atac: (TS15, RNA in situ) PMID:25492806; (TS17, RNA in situ) PMID:25492806
- Dct: (TS18, RNA in situ) PMID:7536655
- Ddah1: (TS17, RNA in situ) PMID:19757398
- Ptp4a1: (TS17, RNA in situ) PMID:10194868
- Sp6: (TS15, RNA in situ) PMID:24146773; (TS17, RNA in situ) PMID:24146773
- Myl7 (myosin, light polypeptide 7, regulatory): (TS13, RT-PCR) PMID:18328475; (TS17, RT-PCR) PMID:18328475; 1 more
- Id2: (TS15, RNA in situ) PMID:8922523
- Nkx2-3: (TS15, RNA in situ) PMID:10603087; (TS16, knock-in reporter) PMID:12141427; 1 more
- Slitrk6: (TS17, RNA in situ) PMID:14643680
- Tle5: (TS19, RNA in situ) PMID:24146773
- Sumo3: (TS17, RNA in situ) PMID:12466854
- Nop2: (TS19, RNA in situ) PMID:24146773; (TS17, RNA in situ) PMID:24146773; 1 more
- Hsf2bp: (TS17, RNA in situ) PMID:12466854
- Ahr: (TS16, immunohistochemistry) PMID:12215427; (TS19, immunohistochemistry) PMID:8589437; 1 more
- Pkdcc: (TS17, RNA in situ) PMID:26238476
- Lrrc14: (TS16, RNA in situ) PMID:19720120
- Prrx2: (TS17, RNA in situ) PMID:12351180; (TS17, RNA in situ) PMID:7577675; 2 more
- Tmed2: (TS15, RNA in situ) PMID:20178780; (TS14, RNA in situ) PMID:20178780
- Mest: (TS15, RNA in situ) PMID:7550314; (TS15, RNA in situ) PMID:24449834
- Gas1: (TS15, RNA in situ) PMID:11231094; (TS16, RNA in situ) PMID:11231094
- Sall1: (TS15, RNA in situ) PMID:11404093; (TS13, RNA in situ) PMID:14613977
- Lrig2: (TS17, RNA in situ) PMID:18848646
- Spry2: (TS15, RNA in situ) PMID:22674535; (TS15, RNA in situ) PMID:10498682; 2 more
- Zfp704: (TS15, knock-in reporter) PMID:17693064; (TS19, knock-in reporter) PMID:17693064; 1 more
- Magel2: (TS13, RNA in situ) PMID:10915770
- Pax7: (TS17, RT-PCR) PMID:14614146
- Col5a1: (TS17, RNA in situ) PMID:17024418; (TS13, RNA in situ) PMID:15383546
- Pdgfc: (TS15, RNA in situ) PMID:11744381
- Etl4: (TS19, knock-in reporter) PMID:26678520; (TS14, RNA in situ) PMID:26678520; 2 more
- Cnbp: (TS17, RNA in situ) PMID:24146773; (TS15, RNA in situ); 1 more
- Psmg1: (TS17, RNA in situ) PMID:12466854
- Eva1c: (TS17, RNA in situ) PMID:12466854
- Dvl3 (dishevelled segment polarity protein 3): (TS17, RNA in situ) PMID:8922524
- Crabp2: (TS13, RNA in situ) PMID:1333403; (TS17, RNA in situ) PMID:1333403
- Megf8: (TS17, RNA in situ) PMID:24052814; (TS13, RNA in situ) PMID:24052814; 1 more
- Trps1: (TS19, RNA in situ) PMID:14516672; (TS17, RNA in situ) PMID:14516672; 1 more
- Fn1: (TS15, immunohistochemistry) PMID:20807571; (TS14, RNA in situ) PMID:20807571
- Mia3: (TS14, RNA in situ) PMID:15183315; (TS19, RNA in situ) PMID:15183315; 1 more
- Peg10: (TS17, RNA in situ) PMID:12533789
- Scrib: (TS17, RNA in situ) PMID:12499390; (TS13, RNA in situ) PMID:12499390
- Lmo4: (TS19, RNA in situ) PMID:24146773; (TS17, RT-PCR) PMID:20549734; 2 more
- Pcsk5: (TS17, RNA in situ) PMID:28446132
- Amigo1: (TS17, RNA in situ) PMID:18848646
- Zmiz1: (TS15, RNA in situ) PMID:18053775
- Htr2b: (TS15, immunohistochemistry) PMID:9165122
- Trp63: (TS15, RT-PCR) PMID:26690418; (TS15, RNA in situ) PMID:24146773; 2 more
- Fgf3 (fibroblast growth factor 3): (TS14, RNA in situ) PMID:8631508; (TS13, RNA in situ) PMID:8631508
- Snai1: (TS15, RNA in situ) PMID:1295727; (TS15, immunohistochemistry) PMID:16568079; 1 more
- Vgll2: (TS12, RNA in situ) PMID:14516696; (TS17, RNA in situ) PMID:19118645; 2 more
- Zfp69: (TS15, RNA in situ) PMID:18246200
- Meox2: (TS17, RNA in situ) PMID:24146773; (TS15, immunohistochemistry) PMID:9118475; 1 more
- Gipc1: (TS14, RNA in situ) PMID:26013465
- Sufu: (TS18, RNA in situ) PMID:10920228; (TS15, RNA in situ) PMID:11557033
- Prrx1: (TS14, RNA in situ) PMID:1360403; (TS19, RNA in situ) PMID:24146773; 9 more
- Smad1: (TS14, immunohistochemistry) PMID:25428115
- Ttc3: (TS18, RNA in situ) PMID:10473140; (TS17, RNA in situ) PMID:12466854
- Col1a1: (TS17, RNA in situ) PMID:8785585
- Sema5a: (TS16, RNA in situ) PMID:8817451
- Ptpn12: (TS16, RNA in situ) PMID:17070019
- Pcdh12: (TS13, RNA in situ) PMID:18246200; (TS15, RNA in situ) PMID:18246200
- Dennd1a: (TS15, RNA in situ) PMID:30884041
- Ptpn23: (TS15, knock-in reporter) PMID:19378249
- Mthfd2l: (TS15, RNA in situ) PMID:24733394; (TS19, RNA in situ) PMID:24733394; 1 more
- Sall4: (TS17, RNA in situ) PMID:24146773; (TS17, RNA in situ) PMID:26238476; 2 more
- Ndufv3: (TS17, RNA in situ) PMID:12466854
- Itga4: (TS13, RNA in situ) PMID:15366018
- Dmrtc2: (TS19, RNA in situ) PMID:24146773
- Mras: (TS19, RNA in situ) PMID:18977283
- Notch1: (TS15, RNA in situ) PMID:1425352; (TS15, RNA in situ) PMID:8645602
- Rnf128: (TS16, RNA in situ) PMID:12435366
- Slc2a3: (TS15, RNA in situ) PMID:17362910
- Mycn: (TS19, RNA in situ) PMID:24146773; (TS15, RNA in situ) PMID:24146773; 2 more
- Mga: (TS16, RNA in situ) PMID:10601024; (TS15, RNA in situ) PMID:10601024; 1 more
- Fbln1: (TS17, immunohistochemistry) PMID:18538758
- Rnu6atac: (TS15, RNA in situ) PMID:25492806; (TS17, RNA in situ) PMID:25492806
- Itpr1 (inositol 1,4,5-trisphosphate receptor 1): (TS15, RNA in situ) PMID:9986730
- Cited1: (TS19, RNA in situ) PMID:24146773; (TS15, RNA in situ) PMID:24146773; 1 more
- Tbx15: (TS19, RNA in situ) PMID:24146773
- Epcip: (TS17, RNA in situ) PMID:12466854
- Raet1a: (TS14, RNA in situ) PMID:8982867
- Sall3: (TS17, RNA in situ) PMID:24146773; (TS19, RNA in situ) PMID:24146773
- Ccdc117: (TS14, RNA in situ) PMID:30742009
- Mir205hg (Mir205 host gene): (TS15, RNA in situ) PMID:30982661; (TS19, RNA in situ) PMID:30982661; 1 more
- Sox2 (SRY (sex determining region Y)-box 2): (TS15, RNA in situ) PMID:12514105
- Osr1: (TS17, RNA in situ) PMID:26238476
- Msi2: (TS17, RNA in situ) PMID:26238476
- Suz12: (TS15, RNA in situ) PMID:24711647; (TS17, RNA in situ) PMID:24711647
- Wnt5a: (TS19, RNA in situ) PMID:18364260; (TS19, RNA in situ) PMID:20510229
- Chd8: (TS17, RNA in situ) PMID:15367660
- Nfatc4: (TS17, RNA in situ) PMID:24146773; (TS15, RNA in situ) PMID:24146773; 1 more
- Pias1: (TS17, RNA in situ) PMID:21931855; (TS19, RNA in situ) PMID:21931855; 1 more
- Alyref: (TS19, RNA in situ) PMID:24146773; (TS15, RNA in situ) PMID:24146773; 1 more
- Myc: (TS15, RNA in situ) PMID:30642836
- Asxl1: (TS18, RNA in situ) PMID:16412590; (TS17, RNA in situ) PMID:16412590
- Hhat: (TS17, RNA in situ) PMID:15075292
- Pax3: (TS17, RNA in situ) PMID:30366904; (TS17, RNA in situ) PMID:24146773; 1 more
- Tcerg1: (TS17, RNA in situ) PMID:11003711
- Gabpb1: (TS15, RNA in situ) PMID:15656975; (TS17, RNA in situ) PMID:15656975
- Amer2: (TS15, RNA in situ) PMID:20503382; (TS17, RNA in situ) PMID:20503382
- Hand2: (TS17, RNA in situ) PMID:27783597; (TS17, RNA in situ) PMID:12223417; 21 more
- Rara: (TS17, RNA in situ) PMID:12941622
- Hopx: (TS17, RT-PCR) PMID:18328475; (TS13, RT-PCR) PMID:18328475; 5 more
- Flcn: (TS17, RNA in situ) PMID:19850877
- P3h1: (TS17, RNA in situ) PMID:18798549
- Rrp1b (ribosomal RNA processing 1B): (TS17, RNA in situ) PMID:12466854
- Kat8: (TS15, RNA in situ) PMID:17517537
- Hemk2 (HemK methyltransferase 2, ETF1 glutamine and histone H4 lysine): (TS17, RNA in situ) PMID:12466854
- Tmem132a (transmembrane protein 132A): (TS17, RNA in situ) PMID:35690356
- Slc22a23: (TS15, RNA in situ) PMID:18246200
- Cited4: (TS17, RNA in situ) PMID:26238476
- Pax8: (TS14, RNA in situ) PMID:12117823
- Hoxa1: (TS14, RNA in situ) PMID:33505317
- Tgfbr2: (TS17, RNA in situ) PMID:8541216
- Pax1: (TS19, RNA in situ) PMID:24146773; (TS15, RNA in situ) PMID:11002339; 1 more
- Pcolce: (TS15, RNA in situ) PMID:18973680
- Ntrk1: (TS17, RNA in situ) PMID:18848646
- St14: (TS15, RNA in situ) PMID:17174946
- Eftud2: (TS17, RNA in situ) PMID:31276534; (TS15, RNA in situ) PMID:31276534; 1 more
- Prmt2: (TS17, RNA in situ) PMID:12466854
- Abcc1: (TS15, RNA in situ) PMID:12466855
- Jmjd1c: (TS17, RNA in situ) PMID:26608785
- Pwp2: (TS17, RNA in situ) PMID:12466854
- Gga2: (TS17, RNA in situ) PMID:12533789
- Phf12: (TS19, RNA in situ) PMID:24146773; (TS15, RNA in situ) PMID:24146773; 1 more
- Pbx1: (TS16, immunohistochemistry) PMID:15581866
- Pias2: (TS17, RNA in situ) PMID:21931855; (TS19, RNA in situ) PMID:21931855; 1 more
- Mir205: (TS19, knock-in reporter) PMID:24116130; (TS19, knock-in reporter) PMID:22570807
- Rspo3: (TS17, RNA in situ) PMID:26238476; (TS17, RNA in situ) PMID:16963017
- Wnt3: (TS17, RNA in situ) PMID:2001840; (TS19, RNA in situ) PMID:18364260
- Limd1: (TS17, RNA in situ) PMID:12533789
- Slit2: (TS14, RNA in situ) PMID:20941780
- Ifngr2: (TS17, RNA in situ) PMID:12466854
- Gli2: (TS19, RNA in situ) PMID:9671585
- Epcam: (TS15, RNA in situ) PMID:22266179
- Hdac2: (TS16, RNA in situ) PMID:20979029
- Ywhah: (TS17, RNA in situ) PMID:9738002; (TS19, RNA in situ) PMID:9738002
- Fli1: (TS19, RNA in situ) PMID:24146773; (TS15, RNA in situ) PMID:24146773; 3 more
- Rnu12: (TS17, RNA in situ) PMID:25492806; (TS15, RNA in situ) PMID:25492806
- Coro1b: (TS19, immunohistochemistry) PMID:23562652
- Plag1: (TS17, RNA in situ) PMID:16193498; (TS15, RNA in situ) PMID:16193498
- Bmp7: (TS17, RNA in situ) PMID:19393343; (TS17, RNA in situ) PMID:17693062; 3 more
- Mmab: (TS17, RNA in situ) PMID:23022071
- Dlx5: (TS19, RT-PCR) PMID:22914741; (TS17, RNA in situ) PMID:8702182; 15 more
- Pknox2: (TS19, RNA in situ) PMID:24146773; (TS17, immunohistochemistry) PMID:12412021
- Lrrc4: (TS17, RNA in situ) PMID:18848646
- Prodh: (TS17, RT-PCR) PMID:14614146
- Flrt2: (TS18, RNA in situ) PMID:16872596
- Ehd1: (TS15, RNA in situ) PMID:10395801
- Ptch1 (patched 1): (TS19, RNA in situ) PMID:9671585; (TS17, RNA in situ) PMID:8595881; 2 more
- Bmper: (TS15, RNA in situ) PMID:18789316; (TS15, knock-in reporter) PMID:18789316
- Txnrd2: (TS17, RT-PCR) PMID:14614146
- Sin3a: (TS19, RNA in situ) PMID:10734093
- S1pr3: (TS19, RNA in situ) PMID:18924241
- Csk: (TS18, RNA in situ) PMID:15979417
- Osr2: (TS19, RNA in situ) PMID:24146773; (TS19, RNA in situ) PMID:20510229; 2 more
- Tacc1: (TS16, immunohistochemistry) PMID:16496324; (TS18, immunohistochemistry) PMID:16496324
- Sfrp2: (TS17, RNA in situ) PMID:26238476
- Dgcr8: (TS17, RT-PCR) PMID:14614146; (TS17, RNA in situ) PMID:14614146
- Capn2: (TS19, RNA in situ) PMID:18415939; (TS17, RNA in situ) PMID:18415939
- C2cd2: (TS17, RNA in situ) PMID:12466854
- Rcan1: (TS17, RNA in situ) PMID:12466854
- Sik1: (TS17, RNA in situ) PMID:12466854; (TS15, RNA in situ) PMID:12466855
- Pdlim1: (TS19, RNA in situ) PMID:24146773; (TS15, RNA in situ) PMID:24146773; 1 more
- Notch2: (TS17, knock-in reporter) PMID:10393120
- Grcc10: (TS17, RNA in situ) PMID:26238476
- Frzb: (TS19, RNA in situ) PMID:20510229
- Cct8: (TS17, RNA in situ) PMID:12466854
- Tns1: (TS16, RNA in situ) PMID:9087448
- Ctnnb1 (catenin beta 1): (TS15, RNA in situ) PMID:19303461
- Cbr3: (TS17, RNA in situ) PMID:12466854; (TS15, RNA in situ) PMID:12466855
- Dkk2: (TS15, RNA in situ) PMID:10495270
- Msx1: (TS15, RNA in situ) PMID:12648486; (TS15, RNA in situ) PMID:1685989; 15 more
- Fus: (TS19, RNA in situ) PMID:24146773; (TS17, RNA in situ) PMID:24146773
- Cdon: (TS19, RNA in situ) PMID:10974670; (TS15, RNA in situ) PMID:10974670; 1 more
- Fam3b: (TS17, RNA in situ) PMID:12466854
- Pfkl: (TS17, RNA in situ) PMID:12466854
- Krtap12-1: (TS17, RNA in situ) PMID:12466854
- Hlcs (holocarboxylase synthetase (biotin- [propriony-Coenzyme A-carboxylase (ATP-hydrolysing)] ligase)): (TS17, RNA in situ) PMID:12466854
- Dgcr2: (TS17, RT-PCR) PMID:14614146; (TS17, RT-PCR) PMID:11804793; 2 more
- Mid1: (TS17, RNA in situ) PMID:9354791
- E2f6: (TS17, RT-PCR) PMID:14614146; (TS17, RNA in situ) PMID:14614146
- Casp8: (TS17, RNA in situ) PMID:9729047
- Myh6: (TS17, RT-PCR) PMID:18328475; (TS15, RT-PCR) PMID:18328475; 1 more
- Asb4: (TS15, RNA in situ) PMID:17636018
- Lmo7: (TS15, RNA in situ) PMID:19035355; (TS17, RNA in situ) PMID:19035355
- Arnt: (TS19, RNA in situ) PMID:12502753; (TS17, immunohistochemistry) PMID:8589438; 2 more
- Bcor: (TS15, RNA in situ) PMID:17344103
- Snip1: (TS17, RNA in situ) PMID:24146773; (TS19, RNA in situ) PMID:24146773; 1 more
- Plxdc2 (plexin domain containing 2): (TS19, knock-in reporter) PMID:17280871
- Gclc: (TS16, RNA in situ) PMID:11933164; (TS16, immunohistochemistry) PMID:11933164
- Sox8 (SRY (sex determining region Y)-box 8): (TS17, RNA in situ) PMID:10684944; (TS15, knock-in reporter) PMID:11564878
- Nkx3-2: (TS15, RNA in situ) PMID:9256352; (TS16, RNA in situ) PMID:9256352; 1 more
- Tcof1: (TS16, RNA in situ) PMID:9158147; (TS14, RNA in situ) PMID:9158147
- Zfp503: (TS18, RNA in situ) PMID:21945624; (TS17, RNA in situ) PMID:21945624; 1 more
- Mthfd2: (TS15, RNA in situ) PMID:15342116
- Baiap2: (TS17, immunohistochemistry) PMID:28067313
- Actc1: (TS17, RT-PCR) PMID:18328475; (TS13, RT-PCR) PMID:18328475; 1 more
- Gata3: (TS17, knock-in reporter) PMID:27296697
- Sox11: (TS17, RNA in situ) PMID:9337129; (TS17, RNA in situ) PMID:9632656; 5 more
- Tmem204 (transmembrane protein 204): (TS15, RNA in situ) PMID:18246200; (TS17, RNA in situ) PMID:20439428; 1 more
- Raet1b: (TS14, RNA in situ) PMID:8982867
- Itgb2: (TS17, RNA in situ) PMID:12466854
- Tsc22d1: (TS15, RNA in situ) PMID:24146773; (TS17, RNA in situ) PMID:24146773; 1 more
- Eya1: (TS15, RNA in situ) PMID:9006082; (TS17, RNA in situ) PMID:9006082
- Comt: (TS17, RT-PCR) PMID:14614146; (TS17, immunohistochemistry) PMID:14614146
- Pxdn: (TS17, RNA in situ) PMID:18848646
- Mapk3: (TS14, immunohistochemistry) PMID:12925581; (TS17, immunohistochemistry) PMID:12925581; 1 more
- Igfbp4: (TS15, RNA in situ) PMID:18528331
- Ebf3 (early B cell factor 3): (TS17, RNA in situ) PMID:26238476; (TS17, knock-in reporter) PMID:24786561; 3 more
- Tle3: (TS16, RNA in situ) PMID:8989517
- Fzd7: (TS17, RNA in situ) PMID:26238476
- Irx3: (TS19, RNA in situ) PMID:24146773; (TS17, RNA in situ) PMID:10704856; 1 more
- Dyrk1a (dual-specificity tyrosine phosphorylation regulated kinase 1a): (TS17, RNA in situ) PMID:12466854
- Hoxb4: (TS17, RNA in situ) PMID:11044623
- Bmpr1b: (TS17, RNA in situ) PMID:19393343; (TS17, RNA in situ) PMID:26238476; 3 more
- Foxi3: (TS13, RNA in situ) PMID:15376323; (TS12, RNA in situ) PMID:24650709
- Igsf10: (TS17, RNA in situ) PMID:18848646
- Wnt7a: (TS19, RNA in situ) PMID:20510229
- Katnb1: (TS19, knock-in reporter) PMID:28791777
- Mmut: (TS17, RNA in situ) PMID:23022071
- Hbegf: (TS14, RNA in situ) PMID:15533812
- Slx9: (TS17, RNA in situ) PMID:12466854
- Rcor2: (TS19, RNA in situ) PMID:10734093
- Tiam1: (TS17, RNA in situ) PMID:12466854
- Ndn: (TS15, RNA in situ) PMID:24146773; (TS17, RNA in situ) PMID:24146773; 1 more
- Aplnr: (TS15, RNA in situ) PMID:10473142
- Sox9: (TS19, RNA in situ) PMID:9119111; (TS19, RNA in situ) PMID:24146773; 7 more
- Kctd5: (TS17, RNA in situ); (TS15, RNA in situ) PMID:42093611; 1 more
- Matr3: (TS17, knock-in reporter) PMID:25574029
- Rps5: (TS17, RNA in situ) PMID:12466854
- Ociad1: (TS15, RNA in situ) PMID:12889067
- Map2k4: (TS15, RNA in situ) PMID:10095085
- Akr1a1: (TS17, RNA in situ) PMID:10842086; (TS15, RNA in situ) PMID:10842086

Identifier: EMAPA:16117
Parent terms: part of embryo
Child terms with annotated genes: 1st branchial arch (1000); 2nd branchial arch (627); 3rd branchial arch (233); 4th branchial arch (89); branchial arch membrane (7); branchial groove (57); branchial pouch (141); branchial arch ectoderm (170); branchial arch endoderm (103); branchial arch mesenchyme (328); 6th branchial arch (14); branchial arch epithelium (12)
